phosphatidylserine binding
Rattus norvegicus, Gene Ontology annotations

Binding to phosphatidylserine, a class of glycophospholipids in which a phosphatidyl group is esterified to the hydroxyl group of L-serine.

Identifier: GO:0001786
Parent terms: is a phospholipid binding; is a anion binding; is a modified amino acid binding
Aspect: molecular function
Evidence codes: IBA biological aspect of ancestor; IDA direct assay; IEA electronic annotation; ISO sequence orthology; ISS sequence or structural similarity; TAS traceable author statement

Genes annotated directly (16):
- Anxa5 (annexin A5): enables, IBA; ISO
- Anxa9 (annexin A9): enables, IBA; IEA; ISO
- Cd300lf (Cd300 molecule-like family member F): enables, ISS; ISO
- Gap43 (growth associated protein 43): enables, IDA PMID:1826685; IBA
- Haus8l2 (HAUS augmin-like complex, subunit 8 like 2): enables, IEA
- Havcr1 (hepatitis A virus cellular receptor 1): enables, ISS; IBA; ISO
- Marcks (myristoylated alanine rich protein kinase C substrate): enables, IDA PMID:8276751
- Mark1 (microtubule affinity regulating kinase 1): enables, ISS; ISO
- Mfge8 (milk fat globule EGF and factor V/VIII domain containing): enables, IBA; ISO
- Rpe65 (retinoid isomerohydrolase RPE65): enables, ISS
- Scarb1 (scavenger receptor class B, member 1): enables, TAS PMID:10026214; IDA PMID:12016218
- Smpd3 (sphingomyelin phosphodiesterase 3): enables, ISS; ISO
- Syt1 (synaptotagmin 1): enables, IDA (has input calcium(2+)) PMID:12860971; IDA PMID:18508778; IDA PMID:20688915
- Syt3 (synaptotagmin 3): enables, IDA (has input calcium(2+)) PMID:12860971; IDA PMID:18508778
- Syt4 (synaptotagmin 4): enables, IDA PMID:18508778
- Timd4 (T-cell immunoglobulin and mucin domain containing 4): enables, IBA; ISO

Genes annotated directly: enables, ISS; IEA; ISO (5):
- Jph2 (junctophilin 2)
- Gas6 (growth arrest specific 6)
- Trim72 (tripartite motif containing 72)
- Fcho2 (FCH and mu domain containing endocytic adaptor 2)
- Cavin2 (caveolae associated protein 2)

Genes annotated directly: enables, ISO (25):
- Adgrb1 (adhesion G protein-coupled receptor B1)
- C1qa (complement C1q A chain)
- Appl1 (adaptor protein, phosphotyrosine interacting with PH domain and leucine zipper 1)
- Cd300a (Cd300a molecule)
- C1qb (complement C1q B chain)
- Scarb2 (scavenger receptor class B, member 2)
- Sytl2 (synaptotagmin-like 2)
- C1qc (complement C1q C chain)
- Asap1 (ArfGAP with SH3 domain, ankyrin repeat and PH domain 1)
- Syt6 (synaptotagmin 6)
- Gramd1b (GRAM domain containing 1B)
- Syt9 (synaptotagmin 9)
- Hmgb1 (high mobility group box 1)
- Cpne6 (copine 6)
- Syt2 (synaptotagmin 2)
- Syt10 (synaptotagmin 10)
- Cidec (cell death-inducing DFFA-like effector c)
- Gsdmd (gasdermin D)
- Syt7 (synaptotagmin 7)
- Plekhn1 (pleckstrin homology domain containing N1)
- Rs1 (retinoschisin 1)
- Axl (Axl receptor tyrosine kinase)
- Cpne1 (copine 1)
- Tln1 (talin 1)
- Adgrg1 (adhesion G protein-coupled receptor G1)

Genes annotated directly: enables, IEA; ISO (10):
Syt5, Anxa13, Mme, Hspa8, Osbpl10, Appl2, Osbpl8, Thbs1, Trem2, Osbpl5

Genes annotated directly: enables, IBA (14):
Anxa2, Havcr1l1, Havcr1l2, Gsdmdl1, Anxa8, Gsdmc, Anxa1, Anxa3, Anxa6, Anxa10, Anxa4, Anxa11, Gsdma, Timd2

Shown not to apply (3):
- Plcd1 (phospholipase C, delta 1): enables, ISO
- Sestd1 (SEC14 and spectrin domain containing 1): enables, ISO
- Syt4 : enables, IDA PMID:20688915
